# BMP receptor signaling

Organism: Homo sapiens
Source: Harmonizome dataset PID Pathways
Set type: pathway
Association: protein-pathway associations from curated pathways
Measurement: association by literature curation

Genes (42):
- XIAP (X-linked inhibitor of apoptosis)
- SKI (SKI proto-oncogene)
- BMP7 (bone morphogenetic protein 7)
- AHSG (alpha 2-HS glycoprotein)
- PPM1A (protein phosphatase, Mg2+/Mn2+ dependent 1A)
- SMAD6 (SMAD family member 6)
- BMPR2 (bone morphogenetic protein receptor type 2)
- SMAD1 (SMAD family member 1)
- CTDSP2 (CTD small phosphatase 2)
- BMP6 (bone morphogenetic protein 6)
- NOG (noggin)
- MAPK1 (mitogen-activated protein kinase 1)
- NUP214 (nucleoporin 214)
- PPP1R15A (protein phosphatase 1 regulatory subunit 15A)
- CER1 (cerberus 1, DAN family BMP antagonist)
- ZFYVE16 (zinc finger FYVE-type containing 16)
- SOSTDC1 (sclerostin domain containing 1)
- MAP3K7 (mitogen-activated protein kinase kinase kinase 7)
- PPP1CA (protein phosphatase 1 catalytic subunit alpha)
- SMAD7 (SMAD family member 7)
- SMAD5 (SMAD family member 5)
- BMPR1B (bone morphogenetic protein receptor type 1B)
- BAMBI (BMP and activin membrane bound inhibitor)
- HJV (hemojuvelin BMP co-receptor)
- CTDSP1 (CTD small phosphatase 1)
- GSK3B (glycogen synthase kinase 3 beta)
- RGMA (repulsive guidance molecule BMP co-receptor a)
- SMAD4 (SMAD family member 4)
- CHRDL1 (chordin like 1)
- FST (follistatin)
- CHRD (chordin)
- SMAD9 (SMAD family member 9)
- CTDSPL (CTD small phosphatase like)
- SMURF2 (SMAD specific E3 ubiquitin protein ligase 2)
- SMURF1 (SMAD specific E3 ubiquitin protein ligase 1)
- RGMB (repulsive guidance molecule BMP co-receptor b)
- GREM1 (gremlin 1, DAN family BMP antagonist)
- BMP2 (bone morphogenetic protein 2)
- BMP4 (bone morphogenetic protein 4)
- TAB1 (TGF-beta activated kinase 1 (MAP3K7) binding protein 1)
- BMPR1A (bone morphogenetic protein receptor type 1A)
- TAB2 (TGF-beta activated kinase 1 (MAP3K7) binding protein 2)

Link: http://public.ndexbio.org/#/network/2a3c66e7-618e-11e5-8ac5-06603eb7f303
